regulation of organelle transport along microtubule
Bos taurus, Gene Ontology annotations

Any process that modulates the frequency, rate or extent of organelle transport along microtubule.

Identifier: GO:1902513
Synonyms: regulation of microtubule-based organelle localization
Parent terms: is a regulation of intracellular transport; is a regulation of microtubule-based movement
Regulates: regulates organelle transport along microtubule
Child terms with annotated genes: regulation of vesicle transport along microtubule (2)
Aspect: biological process
Evidence codes: IEA electronic annotation

Genes annotated directly (1):
- LAMP1 (lysosomal associated membrane protein 1): involved in, IEA

Further genes annotated to more specific terms (2):
- BORCS5 (BLOC-1 related complex subunit 5)
- STK11 (serine/threonine kinase 11)
